Armfield syndrome
Rattus norvegicus, Rat Genome Database disease ontology annotations

A syndromic X-linked intellectual disability characterized by intellectual disability, short stature, seizures, and small hands and feet and in some cases cleft palate or cataracts/glaucoma that has material basis in variation in the chromosomal region Xq28.

Identifier: DOID:0050764
Synonyms: Armfield X-Linked Mental Retardation Syndrome; FAM50A-RELATED CONDITION; Mental Retardation, X-Linked, Armfield Type; MRXSA; X-linked intellectual disability, Armfield type; X-linked mental retardation syndrome, Armfield type
Parent terms: is a syndromic X-linked intellectual disability; is a syndrome
Evidence codes: ISO sequence orthology

Genes annotated directly (1):
- Fam50a (family with sequence similarity 50, member A): ISO from CTD; ISO from OMIM; ISO from ClinVar PMID:25741868
